D-xylulose 5-phosphate biosynthetic process
Rattus norvegicus, Gene Ontology annotations

The chemical reactions and pathways resulting in the formation of D-xylulose 5-phosphate.

Identifier: GO:1901159
Synonyms: xylulose 5-phosphate anabolism; xylulose 5-phosphate biosynthesis; xylulose 5-phosphate formation; xylulose 5-phosphate synthesis
Parent terms: is a D-xylulose 5-phosphate metabolic process; is a organophosphate biosynthetic process; is a carbohydrate derivative biosynthetic process
Aspect: biological process
Evidence codes: ISO sequence orthology

Genes annotated directly (1):
- Tkt (transketolase): involved in, ISO
